M2 macrophage, Malignant pleural effusion
Homo sapiens, CellMarker 2.0

Cell Ontology: CL:0000890
Papers: Single-cell analysis of diverse immune phenotypes in malignant pleural effusion. Nature communications 2021 (PMID 34795282)
Tissue: Malignant pleural effusion
Condition: normal

Marker genes (4):
- CD163 (CD163 molecule): experiment (PMID 34795282)
- IL4I1 (interleukin 4 induced 1): experiment (PMID 34795282)
- MRC1 (mannose receptor C-type 1): experiment (PMID 34795282)
- MS4A4A (membrane spanning 4-domains A4A): experiment (PMID 34795282)
